Organism: Mus musculus
Source: Gene Ontology annotations
Aspect: biological process
Evidence codes: IEA electronic annotation; IMP mutant phenotype; ISO sequence orthology

Genes annotated directly (4):
- Tlr2 (toll-like receptor 2): involved in, ISO
- Scimp (SLP adaptor and CSK interacting membrane protein): involved in, IMP PMID:28098138
- Tirap (toll-interleukin 1 receptor (TIR) domain-containing adaptor protein): involved in, ISO
- Tlr1 (toll-like receptor 1): involved in, IEA; ISO

GO term: toll-like receptor TLR1:TLR2 signaling pathway
The series of molecular signals initiated by a ligand binding of a heterodimeric TLR1:TLR2 complex, followed by transmission of the signal by the activated receptor, and ending with the regulation of a downstream cellular process, e.g. transcription.
Identifier: GO:0038123
Synonyms: TLR2:TLR1 signaling pathway; toll-like receptor TLR1:TLR2 signalling pathway
Parent terms: is a toll-like receptor signaling pathway
